Organism: Danio rerio
Source: FishEnrichr library Phenotype GeneRIF Predicted zscore
Set type: genes predicted for the term from their co-expression with genes already linked to it

Genes (74):
fzd7a, nanos1, arf1, prdm5, ephb4b, mmp15b, lama5, ccdc80, ltbp3, tbx16, sall4, sdc4, fzd7b, gata5, rock2a, gspt1l, ror2, unc45b, wls, ehd1b, pthlha, yap1, fgf20b, msna, hspb11,
rac1a, mych, fgfr1a, wnt3, hspb7, cdt1, ephb4a, mmp2, loxa, tdgf1, lamb1a, lfng, akap12b, nppa, tnpo2a, frzb, hmx1, id1, dvl2, itga5, vangl2, cyp26b1, wnt5b, nppb, fgf3,
pard6gb, il6st, gata6, tspan36, gas6, rasl11b, hoxb1a, amotl2a, tbx20, plod1a, tnnt2a, ctnna1, ezh2, gpc4, sfrp5, stat3, cnn2, trpv4, ctcf, znf503, ftr82, tgfb3, has2, cdo1

Gene list: central canal
